FAM89B (Homo sapiens): relations recorded in curated interaction databases

FAM89B interacts with DCTN3 (BioGRID) [PMID 33961781]; HOOK2 (BioGRID) [PMID 33961781]; MOV10 (BioGRID) [PMID 22658674]; POMP (BioGRID) [PMID 33961781]; PSMG1 (BioGRID) [PMID 33961781]; PSMG2 (BioGRID) [PMID 33961781].